Disease: torsion dystonia 4
Species: Caenorhabditis elegans
Database: Alliance of Genome Resources disease annotations
Description: A dystonia that is characterized by progressive laryngeal and cervical dystonia (onset in the second to third decade of life) followed by involvement of other muscles, such as the neck or limbs that has material basis in autosomal dominant inheritance of heterozygous mutation in the tubulin beta 4A class IVa (TUBB4A) gene on chromosome 19p13.
Identifier: DOID:0090041
Synonyms: dystonia musculorum deformans 4; DYT4; hereditary whispering dysphonia; torsion dystonia 4, autosomal dominant; torsion dystonia 4, autosomal dominant type
Parent terms: is a autosomal dominant disease; is a Voice Disorders; is a Dystonia Musculorum Deformans
Evidence codes: IEA electronic annotation

Associated genes (3):
- ben-1 (Tubulin beta chain): implicated via orthology, IEA based on TUBB4A (Hsa)
- tbb-1 (Tubulin beta chain): implicated via orthology, IEA based on TUBB4A (Hsa)
- tbb-4 (Tubulin beta-4 chain): implicated via orthology, IEA based on TUBB4A (Hsa)
